protein-L-histidine N-pros-methyltransferase activity
Xenopus laevis, Gene Ontology annotations

Catalysis of the reaction: L-histidyl-[protein] + S-adenosyl-L-methionine = N(pros)-methyl-L-histidyl-[protein] + S-adenosyl-L-homocysteine.

Identifier: GO:0106370
Parent terms: is a N-methyltransferase activity; is a protein methyltransferase activity; is a S-adenosylmethionine-dependent methyltransferase activity
Aspect: molecular function
Evidence codes: IEA electronic annotation

Genes annotated directly (2):
- mettl9.L (methyltransferase 9, His-X-His N1(pi)-histidine L homeolog): enables, IEA
- mettl9.S (methyltransferase 9, His-X-His N1(pi)-histidine S homeolog): enables, IEA
